GO term: L-amino-acid oxidase activity
Species: Mus musculus
Database: Gene Ontology annotations
Description: Catalysis of the reaction: an L-alpha-amino acid + H2O + O2 = a 2-oxocarboxylate + H2O2 + NH4+.
Identifier: GO:0001716
Parent terms: is a primary methylamine oxidase activity
Child terms with annotated genes: L-phenylalaine oxidase activity (1)
Aspect: molecular function
Evidence codes: IBA biological aspect of ancestor; IDA direct assay; IEA electronic annotation; ISO sequence orthology

Genes annotated directly (3):
- 4930438A08Rik (RIKEN cDNA 4930438A08 gene): enables, IBA
- Il4i1 (interleukin 4 induced 1): enables, IDA PMID:15383589; IEA; IBA; ISO
- Lao1 (L-amino acid oxidase 1): enables, IDA PMID:11907037; IEA; IBA
